# PMC5500325 F7

Organism: Homo sapiens
Source: Enrichr library PFOCR Pathways 2023
Set type: genes read from a pathway figure of a published paper
Resource: https://pfocr.wikipathways.org/

Genes (9):
BAD, INS2, INS, MTOR, G6PC1, FAS, GRB2, TSC2, RHEB

Study: PMC5500325
